GO term: histone acetyltransferase complex
Species: Danio rerio
Database: Gene Ontology annotations
Description: A protein complex that possesses histone acetyltransferase activity.
Identifier: GO:0000123
Synonyms: histone acetylase complex
Parent terms: is a protein acetyltransferase complex; part of chromatin
Child terms with annotated genes: SAGA-type complex (16); H3 histone acetyltransferase complex (5); H4 histone acetyltransferase complex (20)
Aspect: cellular component
Evidence codes: IBA biological aspect of ancestor; IEA electronic annotation; ISS sequence or structural similarity

Genes annotated directly (8):
- jade1 (jade family PHD finger 1): part of, IBA
- ep300b (EP300 lysine acetyltransferase b): part of, IEA; IBA
- jade2 (jade family PHD finger 2): part of, IBA
- crebbpa (CREB binding lysine acetyltransferase a): part of, IEA; IBA
- jade3 (jade family PHD finger 3): part of, IBA
- kansl3 (KAT8 regulatory NSL complex subunit 3): part of, ISS
- ep300a (EP300 lysine acetyltransferase a): part of, IEA; IBA
- kat2a (lysine acetyltransferase 2A): part of, ISS

Genes annotated directly: part of, IEA (6):
meaf6, kansl2, kansl1l, kansl1a, crebbpb, kansl1b

Further genes annotated to more specific terms (33):
actl6a, atxn7l3a, atxn7l3b, brd1b, brd8a, brpf3a, brpf3b, eny2, ep400, epc1a, epc1b, kat14, kat2b, kat5b, kat6b, kat8, morf4l1, msl1a, msl1b, msl2a, msl2b, phf20a, phf20b, supt20h, supt3h,
tada1, tada2a, tada2b, tada3l, taf6l, taf9, trrap, yeats2
